Disease: capillary malformation-arteriovenous malformation 1
Species: Homo sapiens
Database: GenCC gene-disease validity submissions
Identifier: MONDO:0020783

Genes (1):
- RASA1 (RAS p21 protein activator 1): definitive (autosomal dominant, Ambry Genetics); strong (autosomal dominant, Genomics England PanelApp); strong (autosomal dominant, Labcorp Genetics (formerly Invitae)) PMID:24038909; limited (autosomal dominant, G2P) PMID:14639529 PMID:18363760; 2 more
